# DUX4 (double homeobox 4)

Organism: Homo sapiens
Source: ChEA3 tissue library, upper GI
Content: genes co-expressed with the factor in samples of this tissue

Co-expressed genes (300):
OR8D4, CCT8L2, PRB4, RP4-654C18.1, PRODH2, RP1-8B22.2, RP11-185H22.1, TRIML1, RP11-313H3.1, RP11-143H17.1, BTBD7P2, MTND6P13, RP11-142C4.5, RP3-450M14.1, CCT8L1P, AC005229.5, CTD-3051L14.13, RPL35AP30, OR1A2, SUN5, RPS3AP9, MEPE, RP11-436M15.1, UBTFL3, RP11-25D10.1,
SIGLEC30P, RP11-589C21.1, CLK2P1, AF224669.3, RP11-512N21.1, LCE2A, MTND2P39, MTND1P24, RP5-1136G13.1, RP11-146F11.4, RPS7P2, RP11-380I20.2, EIF1P2, RP11-497J7.4, CTC-535M15.1, RP11-583F24.5, MTND2P4, OR5M9, RP11-335L23.2, RP11-104D21.2, MRPL57P1, EFCAB14P1, GOLGA8G, RP11-180I4.1, CYP2G2P,
CTD-2560C21.1, RP5-926E3.1, OR10X1, PRPF38AP1, RP11-62H7.3, RP11-510I6.2, RP11-692E14.1, RP11-372E1.7, MRPS35P3, NMBR, RP11-104C4.6, TUBA3GP, OR4C1P, RPS27AP14, OR52R1, PCNAP1, HMGB3P18, OR51A3P, MTND3P4, RP11-347C12.12, C10orf120, RP11-690C23.4, GJA8, GABRA6, RP3-435K13.1,
RP11-216N14.5, MTCO1P31, VDAC1P5, RP11-63A23.2, RP11-111F5.6, OR2AO1P, TRGV7, RP11-126O22.10, SRIP2, TRDV2, NDUFS5P6, POLR2CP1, RP11-578F21.13, RP11-216M21.9, RP11-510M2.7, CABP5, SNRPEP6, GOLGA8S, PPIAP33, RP11-278L15.3, AC104389.32, MTND4P25, UGT2A2, MTCYBP6, RP11-174O3.4,
RP11-483E23.3, SPMIP7, YR211F11.2, OR2A14, SPATA31E3P, OR1X1P, RP1-107N3.1, CTD-3233P19.8, OR5AM1P, OR4C7P, MTCO3P9, CTD-2521M24.13, FABP5P4, RP11-21I4.2, RPL38P1, RP11-1007J8.1, RP4-789D17.4, AC009541.1, RP11-341B24.3, NXPH1, AP000889.1, OR5A1, CTD-3105H18.5, OR1G1, RP11-503I22.2,
NDUFB10P1, IFNA20P, RP1-127L4.10, CNGA2, CTD-2547E10.3, RP11-289E15.1, RP11-116B13.1, OR2A13P, CTD-2089O24.2, UGT1A9, RP11-609L3.1, UBDP1, GS1-388B5.4, PSG7, MVP, RP11-666F17.2, KRT18P35, VN2R19P, RP11-203L2.3, NXPE2P1, RP11-212F11.1, RP11-483E23.9, PAGE1, RP4-800G7.3, RP11-605F14.2,
RP11-435I10.3, LA16C-13E4.3, DEFT1P2, RP11-230C9.1, OR2AT1P, PSG6, BEND7P1, OR4A40P, RP5-930J4.5, MTCO3P5, GPT, RP11-343B22.2, MYL6BP1, FKBP1AP2, RP3-364H10.1, RP11-420K14.1, RP11-146F11.3, ATOH1, PABPC1P6, DISP2, TRBV29OR9-2, RP11-265D19.7, ZNF965P, TUBB4BP4, RP11-556O9.3,
CARS1P1, MTND5P8, FNDC7, RP11-95J11.1, AC017028.1, NXPE1, RP11-665E10.1, PRB1, SNRPBP1, AC104073.1, SPMAP2L, SLC25A6P3, RP11-434H6.2, TMEM72, CEACAM16, RP11-393N21.1, ELOA2, RPSAP7, RP11-402G3.6, RP11-578F21.6, RPS3P2, SLC6A7, NRBF2P5, RP11-560G2.2, NXPE4,
ANKRD30BL, FCGBP, SOWAHA, CTC-311G1.2, RP11-335M9.1, RP11-441A11.1, RP11-47A17.2, RXFP4, GAL3ST2, GSG1L, FAM47A, URAD, DUSP8P2, FOXE3, RP4-597N16.1, AC024060.1, SRD5A3P1, IFNB1, UGT1A13P, MUC2, KCNA6, RBMXL3, RP5-1061H20.3, GAPDHP37, RP11-697N18.2,
CDC42EP3P1, NEU4, RP11-815J4.5, RP11-639F1.2, HIRAP1, GULOP, RBBP4P6, REPS2, TMEM238, KB-1247B1.1, CCDC92B, DGKQ, RP11-15J10.9, SDHDP2, RP11-342F21.1, RP11-382N13.3, RNF113B, PVRIG2P, RP3-419C19.3, DDI1, BCRP8, PCDH8P1, TRIM53AP, CTC-344H19.6, RP11-823P9.3,
RP4-654H19.2, H3-4, GP9, ALG1L8P, CHAT, OR2T11, RP4-816N1.8, OR6C75, AC005838.2, BSX, RP11-241M13.2, RP11-43P8.2, AC129492.1, RP11-77K12.1, ANGPTL8, KIR3DS1, CHCHD4P4, RP5-998G20.1, RBPJP5, RPL23AP56, ITIH3, TYRO3P, RP3-340B19.5, RP1-107N3.2, RP11-172C16.5,
NEK4P2, CCL1, OR9A4, RP11-148O7.2, GRIN1, RP11-570J4.2, CDX1, AC092384.1, PCK1, GS1-124K5.8, AC018867.1, WNK2, RP11-407N17.2, RP11-451H23.1, RP11-7G12.2, RP11-255H23.5, FOXD2, PSMC1P13, NRSN1, RP11-440E5.1, ARHGEF10L, PROB1, AC009963.6, CDHR1, KCNJ9
